Organism: Mus musculus
Source: Gene Ontology annotations
Aspect: biological process
Evidence codes: IDA direct assay; IEA electronic annotation; ISO sequence orthology

Genes annotated directly (2):
- Dag1 (dystroglycan 1): involved in, ISO; IEA
- Trpm7 (transient receptor potential cation channel, subfamily M, member 7): acts upstream of or within, IDA PMID:16407977

GO term: calcium-dependent cell-matrix adhesion
The binding of a cell to the extracellular matrix via adhesion molecules that require the presence of calcium for the interaction.
Identifier: GO:0016340
Parent terms: is a cell-matrix adhesion
